# H3K4me3 B cell hg19

Organism: Homo sapiens
Source: Enrichr library ENCODE Histone Modifications 2015
Set type: genes marked by a histone modification in a cell type, from ChIP-seq
Resource: http://genome.ucsc.edu/ENCODE/downloads.html

Genes (2843):
A1BG, AAMDC, AARSD1, ABCA3, ABCD1, ABCE1, ABCG2, ABCG4, ABHD4, ABHD6, ABLIM3, ABRACL, ABT1, ACAD11, ACADM, ACBD6, ACE, ACO2, ACOX1, ACP5, ACSF3, ACSS1, ACTA2, ACTL6A, ACTR5,
ACY1, ACY3, ADAM32, ADAM9, ADAMTS17, ADAMTSL4, ADAP2, ADARB2, ADAT3, ADCK1, ADCY5, ADGRE5, ADGRG6, ADHFE1, ADI1, ADIPOR1, ADM, ADM2, ADO, ADORA2B, ADPRH, ADPRM, ADRA2A, ADSL, AFG1L,
AGAP2-AS1, AGBL3, AGBL4, AGPAT4, AGPS, AHSA1, AHSA2P, AK1, AK7, AKAP13, AKR1B1, ALDH1B1, ALDH1L2, ALDOC, ALG9, ALKBH5, ALKBH7, ALOX15P1, ALOX5, ALOXE3, ALS2, AMD1, AMMECR1L, AMOTL1, ANAPC1,
ANAPC16, ANAPC7, ANGPTL2, ANKIB1, ANKMY1, ANKRD11, ANKRD13A, ANKRD13C, ANKRD20A5P, ANKRD29, ANKRD35, ANKRD36BP2, ANO7, ANXA11, ANXA3, ANXA6, AOX1, AP1S3, AP3B2, AP3S2, AP5B1, AP5S1, APBB1, APBB1IP, APCDD1,
APEH, APH1A, APOBEC3C, APOBEC3D, APOBEC3F, APOBR, APOLD1, APP, APPBP2, AQP3, ARAP3, ARC, AREL1, ARHGAP11A, ARHGAP20, ARHGAP24, ARHGAP5-AS1, ARHGEF10, ARHGEF18, ARHGEF39, ARID1A, ARID3B, ARID5B, ARIH2, ARIH2OS,
ARL1, ARL4D, ARL6, ARL6IP4, ARMC2, ARMC5, ARMC6, ARMC7, ARMCX5-GPRASP2, ARMH1, ARPC4, ARPC4-TTLL3, ART5, ASAH2B, ASCL1, ASH2L, ASXL1, ATAD5, ATF4, ATF7, ATF7IP2, ATG10, ATG13, ATG4B, ATG4C,
ATL2, ATOSA, ATP10D, ATP1B3, ATP23, ATP5PF, ATP8B2, ATPAF1, ATRAID, ATXN10, ATXN2, ATXN7, AUTS2, AVL9, AXDND1, B3GALT4, BACE2, BAG2, BAG3, BAIAP2, BATF, BAZ2A, BBS1, BBS9, BCAN,
BCAP29, BCAT2, BCL2, BCL2L1, BCL2L12, BCL2L2, BCL2L2-PABPN1, BCL6, BCR, BDKRB2, BEND3, BHLHE23, BICC1, BICD1, BID, BIK, BIN1, BLMH, BMP3, BMP6, BMP8B, BMPER, BMPR1A, BMPR2, BMS1,
BNIP3, BOC, BOD1L1, BOK-AS1, BORCS7, BORCS7-ASMT, BPNT2, BRD3, BRD8, BRPF1, BRWD1, BST1, BTAF1, BTBD3, BTBD9, BUD31, BYSL, C11orf91, C11orf96, C12orf42, C14orf132, C16orf46, C17orf100, C1orf122, C1orf21,
C1orf53, C1QTNF1, C1QTNF2, C1R, C1RL-AS1, C2CD2L, C2CD4A, C3orf80, C4orf36, C5orf24, C5orf52, C9orf163, CA11, CA13, CA5BP1, CABP1, CACFD1, CACHD1, CACNA1C, CACNA2D2, CACNB3, CACNB4, CACYBP, CADM1, CADM2,
CALCRL, CALR, CAMK2D, CAMP, CAMSAP1, CAND2, CAPN1, CAPN15, CAPNS1, CAPRIN1, CAPS2, CARD8-AS1, CARF, CARMIL2, CASKIN2, CASS4, CAST, CASTOR1, CASZ1, CAT, CATSPER2P1, CATSPERE, CBLL1, CBX3, CBX3P2,
CBY1, CC2D2B, CCAR1, CCDC102A, CCDC110, CCDC117, CCDC138, CCDC141, CCDC142, CCDC157, CCDC160, CCDC171, CCDC181, CCDC186, CCDC22, CCDC28B, CCDC34, CCDC38, CCDC39, CCDC59, CCDC6, CCDC71, CCDC74B, CCDC77, CCDC85A,
CCDC85B, CCDC9, CCL4, CCNA1, CCNI, CCNI2, CCNJ, CCNK, CCNO, CCNT1, CCPG1, CCR6, CCRL2, CCSAP, CCSER1, CCSER2, CCT4, CCT6A, CCT6A3P, CCZ1, CCZ1B, CD200R1, CD274, CD320, CD37,
CD38, CD40, CD63, CD83, CD86, CDC123, CDC14B, CDC25A, CDC42BPA, CDC42EP4, CDC6, CDCA2, CDCA5, CDCA7L, CDH15, CDH23, CDIPT, CDK11A, CDK11B, CDK14, CDK5RAP1, CDK6, CDK8, CDKL2, CDKL3,
CDKN2B-AS1, CDON, CDR2L, CDV3, CDYL2, CEACAM1, CEACAM21, CEBPZ, CECR7, CEMIP, CENPBD1P, CENPE, CENPN, CENPO, CENPS, CENPS-CORT, CENPU, CEP164, CEP170, CEP19, CEP250, CEP44, CEP55, CEP57, CEP57L1,
CEP68, CEP95, CEP97, CEPT1, CERS2, CERT1, CFAP144, CFAP20DC, CFAP221, CFAP298, CFAP44, CFAP46, CFAP52, CFAP68, CFAP69, CFAP95, CFL1P1, CFLAR, CGGBP1, CGREF1, CGRRF1, CHCHD6, CHD9, CHDH, CHMP4C,
CHMP7, CHN1, CHPF2, CHRNA5, CHRNB1, CHST10, CHST11, CHSY1, CIDECP1, CIMIP5, CISH, CKS2, CLCF1, CLCN4, CLDN11, CLEC17A, CLEC2D, CLN6, CLNK, CLPX, CLSTN1, CLTC, CLUHP3, CMAHP, CMTM7,
CNKSR3, CNN2, CNNM2, CNOT7, CNPY2, CNTFR, COA1, COL19A1, COL23A1, COL25A1, COL27A1, COL2A1, COL4A3, COL4A4, COL5A1, COL6A4P1, COLGALT2, COPA, COPG1, COPG2, COPS5, COPS8, COPS9, COQ10A, COQ2,
COQ6, CORO1A, CORO7, CORO7-PAM16, COX20, CPE, CPEB2, CPLANE1, CPNE3, CPNE8, CPOX, CPSF2, CPT1C, CR1, CR1L, CRABP2, CRAMP1, CRB3, CRCP, CREBL2, CREBRF, CREG1, CREG2, CREM, CRIP1,
CRISPLD1, CRISPLD2, CRNDE, CROCC, CRTAP, CRYBA2, CRYBG1, CRYZ, CSAD, CTC1, CTDP1, CTDSPL, CTDSPL2, CTNS, CTR9, CTSF, CTSV, CUL2, CUL3, CWC27, CXADR, CXCL2, CXXC1, CYB5D1, CYB5D2,
CYB5R2, CYP46A1, DACT3, DAGLB, DALRD3, DAP3, DAW1, DBIL5P, DBNL, DCAF10, DCAF11, DCAF15, DCAF6, DCLK2, DCPS, DCTN6, DCUN1D4, DDIT4L, DDX1, DDX10, DDX12P, DDX25, DDX39B, DDX55, DEF8,
DELE1, DENND1B, DENND5A, DENR, DEPDC7, DEXI, DGAT2, DGKG, DGKH, DGKZ, DHDH, DHFR2, DHRS4, DHRS4L1, DHTKD1, DHX29, DHX35, DHX57, DHX9, DIPK1A, DIPK2A, DIS3L, DISP3, DKK1, DLEU1,
DLEU7, DLG3, DLG4, DLL3, DMXL1, DNAH10, DNAH11, DNAH7, DNAI1, DNAI4, DNAI7, DNAJC18, DNAJC22, DNAJC7, DNM1, DNMT3B, DNPH1, DNTTIP1, DOCK2, DOCK3, DOCK8, DORIP1, DPH6, DPP3, DPP4,
DPY19L1, DPY19L2, DPY19L2P2, DPYSL5, DRAM1, DRC11, DRC2, DRC4, DRC5, DRC8, DSCR9, DTD1, DTX3L, DTX4, DUOXA1, DUSP15, DUT, DXO, DYDC1, DYDC2, DYNC1I1, DYNC2I2, DYNC2LI1, DYRK1A, DYRK2,
DYRK3, E2F3, E2F6, E2F7, EBNA1BP2, EBPL, ECHDC3, ECRG4, EDA, EDA2R, EDC3, EED, EEF1A2, EEF1AKMT2, EEF2K, EFCAB10, EFCAB6, EFHD1, EFNA1, EFNA4, EFNB2, EGLN3, EHHADH, EIF1, EIF1AX,
EIF2A, EIF2AK4, EIF2B5, EIF2S2, EIF3F, EIF3L, EIF4A2, EIF4EBP1, EIF4G3, ELAC1, ELAPOR1, ELAVL2, ELF4, ELL3, ELOVL3, ELOVL4, ELOVL6, ELOVL7, ELP1, ELP3, EMBP1, EMC6, EME2, EML3, EML6,
EMSY, EN2, ENDOG, ENKUR, ENO1, ENO4, ENOPH1, ENOSF1, ENOX1, ENPP2, ENSA, ENTPD2, ENTPD3, EOMES, EPB41L4A, EPB41L4A-DT, EPC2, EPHB1, EPHB3, EPHB6, EPM2A, EPOP, EPS15, EPSTI1, ERAP1,
ERBB2, ERBIN, ERCC6L2, ERI2, ERICH6, ERMAP, ESYT3, ETNK2, ETV1, ETV3, ETV7, EVC, EWSR1, EXD1, EXO1, EXOC3-AS1, EXOSC2, EXOSC3, EXOSC4, EXOSC8, EXTL2, F2RL1, FAAP24, FABP5, FABP5P3,
FADS2, FAHD1, FAHD2A, FAHD2B, FAM110C, FAM111A, FAM111B, FAM117B, FAM120C, FAM124B, FAM13A, FAM168A, FAM169A, FAM171B, FAM185A, FAM219B, FAM222A, FAM66C, FAM86B1, FAM86DP, FAM86EP, FAM86FP, FAM86HP, FAM89B, FAM90A1,
FANCA, FANCE, FANCL, FANK1, FASTKD2, FASTKD5, FBLN5, FBN1, FBRSL1, FBXL2, FBXL3, FBXL8, FBXO11, FBXO16, FBXO22, FBXO25, FBXO36, FBXO4, FBXO45, FBXO47, FBXW11, FBXW2, FBXW7, FBXW8, FCER2,
FCSK, FDX1, FDXACB1, FECH, FEM1A, FEM1B, FERMT2, FERRY3, FGF5, FHIP1A, FIBCD1, FIP1L1, FIZ1, FKRP, FKTN, FLJ35024, FLRT3, FMNL2, FMO5, FNTA, FOCAD, FOSL1, FOSL2, FOXC2, FOXI3,
FOXP2, FRAS1, FRAT2, FRMD5, FRS2, FSD1L, FSD2, FSIP1, FST, FSTL1, FTL, FTSJ3, FUT2BP, FUZ, FXYD7, FYTTD1, FZD7, G6PD, GAB3, GABARAPL1, GABPB1-IT1, GADD45GIP1, GALNS, GALNT14, GALNT3,
GALNT4, GALNT6, GAR1, GARIN5A, GARS1, GATA3, GATAD1, GATM, GBA1, GBA2, GBE1, GBP5, GCH1, GCHFR, GCLM, GCSH, GDF7, GFI1B, GFOD2, GFRA2, GFRA3, GGA1, GGTA1P, GIGYF2, GINM1,
GINS3, GJA3, GJB6, GK, GLCE, GLDC, GLIDR, GLIPR2, GLMN, GLMP, GLRX3, GLYATL1, GLYCTK, GMPR2, GNA15, GNAQ, GNG10, GNG5, GNG8, GNMT, GNPDA2, GOLM2, GP1BB, GPAA1, GPALPP1,
GPAT3, GPATCH1, GPATCH11, GPATCH2, GPATCH4, GPC4, GPM6B, GPN1, GPN3, GPR107, GPR135, GPR137, GPR137C, GPR150, GPR160, GPR161, GPR19, GPR3, GPR37, GPRASP3, GPX1, GPX7, GRAMD1A, GRAP2, GRHL3,
GRHPR, GRID1, GRIN2A, GRIN2C, GRSF1, GRWD1, GSC, GSDMD, GSR, GSTK1, GSTM1, GSTM2, GSTM4, GSTP1, GTF2A1, GTF2H2C, GTF2H2C_2, GTF2H5, GTF3C2, GTF3C4, GTPBP10, GTSE1-DT, GUCY1A1, GUSBP5, GXYLT1,
GYG1, H1-0, H1-1, H1-10, H1-10-AS1, H1-4, H2AC11, H2AC14, H2AC16, H2AC20, H2AC25, H2AC7, H2AC8, H2BC12, H2BC13, H2BC14, H2BC15, H2BC7, H3C1, H3C10, H3C11, H3C13, H3C2, H3C3, H3C4,
H3C7, H4C12, H4C3, H4C8, HAAO, HACD1, HACD4, HAGH, HAP1, HAR1B, HAUS2, HAUS4, HBEGF, HCFC1, HCFC1R1, HDAC2, HDAC7, HEATR6, HELLS, HENMT1, HERC1, HERPUD1, HES2, HES7, HEXIM1,
HEXIM2, HEYL, HIGD2A, HIP1R, HIPK1, HIPK3, HIVEP1, HLA-DRB5, HLA-H, HMG20A, HMGA2, HMGB1, HMGN1, HMGN4, HMGXB4, HMOX2, HMSD, HNRNPA1L2, HNRNPF, HOMER1, HOPX, HORMAD2, HOXA1, HOXA13, HOXA6,
HOXB13, HOXB4, HOXB5, HOXB9, HOXD9, HPCAL4, HPD, HPGD, HR, HS3ST3B1, HSD11B1L, HSD17B4, HSD17B7P2, HSD52, HSF2BP, HSF4, HSPA1L, HSPA4L, HSPA7, HSPD1, HTATIP2, HTR1E, HTRA2, HUNK, HYKK,
ICA1L, ICAM1, ICE1, ID1, ID3, IDE, IDI1, IDNK, IFI27L2, IFI44, IFI44L, IFI6, IFIT3, IFITM2, IFT38, IFT54, IFT74, IGBP1, IGFBP4, IGFBP6, IGSF9, IKBIP, IKZF1, IL10RA, IL12A,
IL12RB1, IL12RB2, IL17D, IL17RC, IL18, IMMT, IMPACT, ING1, ING5, INGX, INKA2, INO80D, INPP4B, INPP5F, INTS15, INTS4, INTS9, INTU, INVS, IPO7, IRAG2, IRAK3, IRF6, IRF8, IRS1,
IRX3, ISG20, ISY1, ISY1-RAB43, ITFG2, ITGA3, ITGA5, ITGAL, ITPRIPL2, ITSN1, ITSN2, IVD, IWS1, JADE2, JAG1, JAK2, JAM2, JARID2, JAZF1-AS1, JDP2, JHY, JOSD1, JPH1, JTB, JUNB,
KANK1, KANK2, KANSL3, KAT2B, KAT6A, KAT6B, KAT8, KATNAL1, KATNIP, KBTBD3, KBTBD4, KCMF1, KCNA3, KCNA5, KCNAB2, KCND3, KCNH8, KCNJ10, KCNK15, KCNK5, KCNK6, KCTD10, KCTD11, KCTD16, KCTD20,
KCTD3, KCTD8, KCTD9, KDM4D, KDM5B, KDM5C, KDM8, KHDRBS1, KIAA0040, KIAA0319, KIAA0319L, KIAA0753, KIAA0825, KIAA1586, KICS2, KIF14, KIF1B, KIF20A, KIF21A, KIF3A, KIF5B, KIF9, KIFC2, KIRREL1, KIRREL2,
KLC2, KLC3, KLF13, KLF14, KLF16, KLF3, KLF3-AS1, KLHDC10, KLHDC4, KLHL17, KLHL18, KLHL23, KLHL3, KLHL34, KLHL35, KLHL5, KNDC1, KNL1, KPNA2, KPNA3, KPNB1, KPTN, KRABD3, KRT18, LACC1,
LACTB, LAMA3, LAMC1, LAMTOR5, LAP3, LAPTM4A, LAPTM4B, LARP4, LBH, LCOR, LCORL, LDHAL6A, LDLRAP1, LEF1, LENG9, LGALSL, LHPP, LHX4, LIG3, LIMS1, LIN9, LINC-PINT, LINC00115, LINC00240, LINC00339,
LINC00466, LINC00472, LINC00494, LINC00526, LINC00954, LINC01138, LINC01465, LINC01547, LINC01558, LINC02909, LIPG, LMNB1, LMOD1, LNP1, LNPEP, LOC100128252, LOC100128338, LOC100128788, LOC100129250, LOC100129387, LOC100129845, LOC100130148, LOC100130275, LOC100130451, LOC100130691,
LOC100130950, LOC100130992, LOC100131193, LOC100131289, LOC100131320, LOC100131434, LOC100132077, LOC100132111, LOC100132352, LOC100133091, LOC100133315, LOC100134713, LOC100134868, LOC100190938, LOC100240735, LOC100270746, LOC100286793, LOC100286938, LOC100287216, LOC100287559, LOC100287765, LOC100287944, LOC100288069, LOC100288842, LOC100288846,
LOC100288974, LOC100289178, LOC100289361, LOC100302401, LOC100379224, LOC100505483, LOC100505678, LOC100505681, LOC100505687, LOC100505715, LOC100505854, LOC100505876, LOC100505933, LOC100506033, LOC100506178, LOC100506343, LOC100506394, LOC100506409, LOC100506713, LOC100506874, LOC100506939, LOC100507043, LOC100507173, LOC100507218, LOC100507240,
LOC100507421, LOC100507462, LOC100507466, LOC100507557, LOC100507589, LOC100630918, LOC100631378, LOC100859930, LOC113230, LOC144481, LOC145216, LOC147804, LOC148709, LOC152225, LOC154761, LOC155060, LOC220729, LOC254099, LOC257358, LOC257396, LOC283089, LOC283683, LOC284385, LOC285074, LOC285548,
LOC286002, LOC286190, LOC286467, LOC338651, LOC338799, LOC339290, LOC339803, LOC340544, LOC344967, LOC375190, LOC375196, LOC387647, LOC389705, LOC389791, LOC400027, LOC400891, LOC400940, LOC400958, LOC401052, LOC401431, LOC439994, LOC440434, LOC441666, LOC442421, LOC494558,
LOC554206, LOC641298, LOC641467, LOC641518, LOC642846, LOC642852, LOC643037, LOC643339, LOC643733, LOC644554, LOC644714, LOC645513, LOC646851, LOC646903, LOC653653, LOC728392, LOC728554, LOC728613, LOC728723, LOC728730, LOC728743, LOC728819, LOC729178, LOC729234, LOC729678,
LOC730102, LOC79015, LOC81691, LONP2, LRAT, LRFN2, LRG1, LRIG1, LRP2, LRR1, LRRC14B, LRRC32, LRRC37A3, LRRC42, LRRC45, LRRC49, LRRC4C, LRRC57, LRRC58, LRRC73, LRRCC1, LRTOMT, LSM11, LSM5, LTB4R,
LTBP1, LTBP2, LTBP3, LTV1, LYPD5, LYPD6B, LYRM2, LZTR1, M6PR, MACROD2, MADD, MAF, MAGEE1, MAIP1, MAN2B2, MANEAL, MANSC1, MAP1S, MAP2K1, MAP3K10, MAP3K15, MAP3K20, MAP3K3, MAP3K6, MAP3K9,
MAP4, MAP6, MAP7, MAPK12, MAPK15, MAPK8IP1, MAPKAPK2, MAPKAPK3, MAPRE3, MARCHF9, MARK2P9, MARVELD1, MAST2, MAST4, MASTL, MATCAP1, MATN3, MATR3, MBLAC1, MBTPS2, MCEE, MCFD2, MCM7, MCOLN3, MCRIP2,
MCTP2, MCTS1, MDFI, MDGA1, MDH1B, MDK, MEAK7, MED12L, MED30, MED8, MEGF9, MEIOC, METTL14, METTL17, METTL24, METTL4, MEX3B, MFGE8, MFHAS1, MFN2, MFSD6, MGC16275, MGRN1, MIA3, MICOS13,
MIER1, MIIP, MIOS, MIR1204, MIR1207, MIR1260B, MIR129-2, MIR1292, MIR142, MIR17HG, MIR1915, MIR212, MIR2277, MIR330, MIR34B, MIR3613, MIR3621, MIR3656, MIR365A, MIR3661, MIR3678, MIR3687, MIR375, MIR3917, MIR3936HG,
MIR423, MIR4258, MIR4449, MIR4469, MIR4488, MIR4519, MIR4523, MIR4638, MIR4707, MIR4710, MIR4733, MIR4738, MIR4741, MIR4754, MIR4767, MIR4792, MIR564, MIR574, MIR596, MIR623, MIR638, MIR663A, MIR760, MIR762, MIR933,
MIRLET7I, MIS12, MKS1, MLF2, MLLT6, MLNR, MLST8, MMP17, MMP7, MMRN1, MN1, MND1, MOB2, MOB4, MOCS1, MOGS, MOK, MON2, MORN2, MPDU1, MPHOSPH10, MPHOSPH8, MPLKIP, MPP3, MPPED2,
MPV17L, MPZL3, MREG, MRGBP, MRI1, MRM2, MRNIP, MROH8, MRPL11, MRPL13, MRPL28, MRPL33, MRPL36, MRPL37, MRPL4, MRPL40, MRPL45, MRPL45P2, MRPL46, MRPL48, MRPL53, MRPL54, MRPS11, MRPS2, MRPS24,
MRPS26, MRPS34, MRPS6, MRRF, MSANTD2, MT1F, MTARC1, MTARC2, MTBP, MTFP1, MTHFD1, MTHFS, MTMR6, MTRF1, MTRF1L, MUL1, MVB12A, MX1, MXI1, MYB, MYH10, MYL9, MYLK-AS1, MYO18A, MYO19,
MYO1E, MYO3A, MYO5C, MYRIP, MZT2A, MZT2B, N4BP2, NAA25, NAA38, NADK, NAGK, NAGLU, NAGPA, NAP1L1, NAPEPLD, NARF, NARS1, NAXE, NBAS, NBPF1, NBPF3, NCAPD2, NCAPH2, NCK1, NCKIPSD,
NCR3LG1, NDC80, NDUFA11, NDUFA3, NDUFAF5, NDUFAF7, NDUFS3, NDUFV2, NECTIN1, NECTIN3, NEDD4, NEDD8, NEDD8-MDP1, NEIL1, NEK2, NEK9, NELFA, NEMF, NEMP2, NEURL1, NEURL3, NF1, NFASC, NFATC2, NFATC4,
NFE2, NFE2L2, NFKB1, NFKBIZ, NHLRC2, NHLRC3, NHLRC4, NHSL2, NICOL1, NID1, NID2, NIPA1, NIPAL1, NIPSNAP3A, NKAPD1, NLRP3, NMB, NME6, NMT1, NOCT, NOL7, NONO, NOP53, NOPCHAP1, NOS1AP,
NOTCH2NLA, NOX5, NPC1, NPDC1, NPHP1, NPHP3, NPHP3-ACAD11, NPHP3-AS1, NPL, NPR1, NPR3, NPRL2, NR2C2, NR2F1-AS1, NR2F6, NRM, NRP2, NSMCE3, NSUN3, NSUN4, NT5C1A, NT5C3A, NT5DC1, NUBP2, NUCB1,
NUCB2, NUDCD2, NUDT1, NUDT11, NUDT19, NUDT5, NUDT7, NUDT9, NUF2, NUP153, NUP155, NUP160, NUP35, NUS1, NUTF2, OASL, OCEL1, OCRL, ODF2, OGFR, OLFML2A, OPA1, ORC6, OSBP, OSBPL10,
OSBPL9, OSR2, OTUD1, OTULIN, OVOL2, P2RX5, P2RX5-TAX1BP3, P2RY1, P2RY12, P2RY2, P3H4, P4HA2, P4HTM, PACSIN1, PADI2, PAIP1, PAK6-AS1, PALS2, PAM, PAN3, PANK2, PANK4, PAPSS2, PARP14, PASK,
PATL2, PAX5, PAXIP1, PBDC1, PBX4, PCCA, PCDHB15, PCDHB9, PCDHGA1, PCDHGA10, PCDHGA9, PCDHGB2, PCDHGB3, PCDHGB7, PCGF1, PCMT1, PCNX2, PCP4L1, PCSK4, PCSK5, PCTP, PCYOX1, PCYT1A, PDCD5, PDCD6IP,
PDCD7, PDCL3, PDE6D, PDE7A, PDE8A, PDE9A, PDHX, PDIA3, PDIA4, PDIK1L, PDK2, PDK4, PDPR, PDX1, PDXDC1, PEBP1, PECR, PEF1, PELO, PEMT, PER3, PEX13, PEX14, PEX6, PFDN4,
PFN2, PFN4, PGAM1, PGAP3, PGBD1, PGBD2, PGGHG, PGM5, PGM5P2, PGPEP1, PHACTR4, PHAX, PHF8, PHIP, PHKA2, PHLPP1, PHPT1, PHRF1, PHTF2, PI4K2A, PIANP, PICK1, PIERCE2, PIEZO1, PIGB,
PIGG, PIGL, PIGM, PIGS, PIGY, PIK3CD, PIK3CD-AS1, PIP4K2B, PIP4K2C, PIP5KL1, PISD, PITPNC1, PITX3, PJVK, PKN3, PLA2G15, PLAAT3, PLAGL1, PLAU, PLCD1, PLCL1, PLCXD2, PLEK2, PLEKHA2, PLEKHA3,
PLEKHA8, PLEKHG2, PLEKHJ1, PLEKHM1P1, PLIN5, PLLP, PLOD3, PLPP6, PLSCR3, PLSCR4, PLXDC2, PM20D2, PMF1, PMF1-BGLAP, PMM2, PMS1, PMS2P1, PNPLA3, PNPLA4, PNPO, POC1A, POGLUT2, POLA1, POLI, POLK,
POLR1B, POLR2C, POLR2J, POLR2J2, POLR2M, POLR3F, POM121, POM121C, PON2, POP5, PORCN, POU2AF3, PPFIA3, PPHLN1, PPIC, PPID, PPM1E, PPP1R12A, PPP1R14C, PPP1R1B, PPP1R26, PPP1R37, PPP1R9A, PPP1R9B, PPP2CB,
PPP2R3C, PPP3CC, PPP3R1, PPP4R1, PRDM10, PRDM15, PRELID1, PRKAA1, PRKCH, PRKD1, PRMT2IP, PRNP, PROCA1, PROCR, PRORSD1P, PROX1, PRP4K, PRPF3, PRPF31, PRPF38B, PRPS2, PRR14, PRR15, PRR18, PRR34,
PRRT2, PRRX2, PRTFDC1, PRXL2B, PSEN2, PSMA4, PSMB1, PSMB2, PSMC5, PSME1, PSME3, PSMG1, PSPH, PSTPIP1, PTBP1, PTDSS1, PTDSS2, PTGES2, PTGES3, PTGR3, PTGS1, PTK2B, PTMA, PTP4A1, PTPA,
PTPMT1, PTPN13, PTPN9, PTPRG, PTPRJ, PTPRK, PTRHD1, PUDP, PUF60, PWP1, PXDC1, PYCR1, PYGL, PYGO2, PYROXD2, QPCT, QRICH1, QRSL1, RAB11A, RAB11FIP2, RAB21, RAB27A, RAB3D, RAB3IL1, RAB40C,
RAB42, RAB4A, RAB9A, RABL2A, RABL2B, RACK1, RAD17, RAD21L1, RAD23B, RAD9A, RAET1K, RALA, RALBP1, RALGAPA1, RALGPS1, RALY, RAMP2, RANBP2, RANBP9, RAP1GAP2, RASA1, RASA2, RASA4, RASGRP2, RASL10B,
RASSF1, RASSF6, RAX, RBAK, RBAK-RBAKDN, RBBP6, RBBP8, RBKS, RBL1, RBM27, RBMS1, RBMS2, RCAN1, RCOR2, RDH13, RDH14, RDM1, REC8, REEP6, REL-DT, RELL1, RERG, REXO1, REXO4, RFX8,
RFXANK, RGCC, RGL1, RGP1, RGPD8, RGS10, RHBDD3, RHBG, RHEB, RHOB, RHOBTB3, RHOC, RIBC1, RIBC2, RIC8B, RIN3, RIOK1, RIOX2, RIPPLY2, RITA1, RLN2, RMC1, RMP64, RNASEK, RNASEK-C17orf49,
RNF103-CHMP3, RNF123, RNF135, RNF138P1, RNF146, RNF152, RNF169, RNF19B, RNF207, RNF212, RNF38, RNF5P1, RNPC3, RNPEP, RNPS1, RNU11, RNU4ATAC, RNU6ATAC, RO60, ROGDI, ROM1, RPAP2, RPAP3, RPF1, RPGRIP1L,
RPL10A, RPL11, RPL13, RPL15, RPL19, RPL23AP53, RPL23AP82, RPL24, RPL27A, RPL32P3, RPL5, RPL7A, RPLP1, RPN2, RPP25L, RPP38, RPP38-DT, RPRD1A, RPRD1B, RPRD2, RPS10, RPS10-NUDT3, RPS14, RPS15, RPS19,
RPS23, RPS27, RPS27L, RPS3A, RPS6KA6, RPS6KC1, RPTOR, RRAD, RRM2B, RRP1, RSAD2, RSRC1, RTKN, RTKN2, RTL6, RTL8A, RTL8C, RTN1, RTN4RL1, RTN4RL2, RTTN, RUBCNL, RUFY1, RUSC1, RUSC1-AS1,
RXYLT1, RYBP, S100A10, S100A6, S1PR4, SAC3D1, SAMD14, SAMD15, SAMD4A, SARM1, SASH1, SAV1, SCAF4, SCAMP2, SCAMP4, SCAND2P, SCARNA13, SCCPDH, SCIN, SCN3A, SCN5A, SCYL3, SDC1, SDCBP, SDF2,
SDK1, SEC14L2, SEC22C, SEC24B, SEC61A2, SEC61G, SECISBP2, SELENOH, SEMA3A, SEMA3F, SEMA4F, SENP6, SENP7, SEPTIN10, SEPTIN7P9, SERF2, SERPINB9P1, SERPINI1, SESN1, SESTD1, SET, SETD1B, SETD6, SETMAR, SF1,
SFI1, SFSWAP, SFT2D1, SFXN1, SGF29, SGPL1, SH2B2, SH2D2A, SH3BGRL, SH3BGRL2, SH3BGRL3, SH3BP1, SH3BP5L, SH3RF3, SHC4, SHCBP1, SHFL, SHISA4, SHKBP1, SHPRH, SIGLEC10, SIMC1, SIRPB1, SIRT1, SIX1,
SIX3, SIX5, SKOR1, SLAIN1, SLAMF1, SLC12A5, SLC12A7, SLC12A9, SLC15A3, SLC16A10, SLC16A13, SLC16A2, SLC16A5, SLC1A1, SLC22A17, SLC25A14, SLC25A33, SLC25A38, SLC25A5, SLC2A13, SLC30A8, SLC33A2, SLC35A2, SLC35A3, SLC35D2,
SLC35E2B, SLC35E4, SLC35F2, SLC35G1, SLC37A3, SLC38A1, SLC38A10, SLC38A6, SLC39A10, SLC40A1, SLC43A1, SLC47A1, SLC49A4, SLC4A1AP, SLC5A3, SLC60A1, SLC6A20, SLC6A4, SLC6A6, SLC71A2, SLC71A3P, SLF1, SLF2, SLFN11, SLIRP-OT1,
SLX4IP, SMAD2, SMAD4, SMAGP, SMARCA1, SMARCA2, SMC1B, SMC2, SMC3, SMC4, SMCHD1, SMG7-AS1, SMG8, SMIM13, SMIM19, SMNDC1, SMOX, SMTNL2, SMYD2, SMYD5, SNAP23, SNAP29, SNAP47, SNAPIN, SNHG15,
SNHG32, SNHG4, SNORA14B, SNORA78, SNORD104, SNORD12C, SNORD25, SNORD35B, SNORD43, SNORD54, SNORD55, SNORD60, SNORD61, SNORD68, SNORD74, SNPH, SNRNP48, SNRPC, SNRPD2, SNRPD3, SNTB1, SNTB2, SNX14, SNX15, SNX21,
SNX25, SNX5, SNX7, SNX9, SORD, SORT1, SOWAHA, SOWAHD, SOX12, SOX7, SP1, SP3, SP5, SPACA5, SPAG5, SPAG6, SPAG7, SPATA18, SPATA2, SPATA20, SPATA6L, SPATA7, SPC24, SPCS1, SPCS3,
SPDYA, SPEF2, SPEN-AS1, SPESP1, SPG7, SPIN2B, SPIN3, SPRY4, SPTAN1, SPTSSA, SQOR, SREK1IP1, SRGN, SRP9, SRSF8, SS18L1, SS18L2, SSB, SSBP4, ST13, ST6GAL1, ST7-OT4, ST8SIA5, STAG1, STAG3L4,
STAMBPL1, STAP1, STEAP1, STK11, STK11IP, STK16, STK17A, STK3, STK33, STK35, STKLD1, STMN1, STMN3, STPG2, STUB1, STX10, STX11, STX3, STX7, STYK1, SUDS3, SUGP1, SUGP2, SUGT1P1, SULF2,
SUMO1, SUMO2, SUOX, SUPT6H, SUPT7L, SUSD1, SUSD4, SUZ12, SUZ12P1, SV2B, SVBP, SVIL, SWSAP1, SYN2, SYNM, SYNPO2, SYPL2, SYS1-DBNDD2, SYTL3, TACO1, TACR1, TADA3, TAF1A, TAF3, TAF4,
TAF5, TAF6, TAF9, TAFA2, TAPT1, TAPT1-AS1, TARDBP, TASOR2, TBC1D1, TBC1D14, TBC1D30, TBC1D31, TBC1D32, TBCD, TBKBP1, TBL1XR1, TBX1, TBX20, TBX3, TBX6, TBXA2R, TBXT, TCEA1, TCEA3, TCF12,
TCF25, TCF7L2, TCHP, TCP11L1, TEAD2, TEDC1, TEFM, TEKT4P2, TELO2, TEN1, TEN1-CDK3, TENT4A, TERF1, TES, TESC, TESMIN, TEX22, TFIP11, TFPI2, TGFB1I1, TGFBR1, TGFBR2, TGIF1, TGOLN2, THAP3,
THAP4, THAP7-AS1, THAP8, THEM4, THOC3, THOC6, THRB, TIA1, TICAM2, TICRR, TIGD7, TIMM17A, TIMM17B, TIMM29, TIMM8A, TLCD3A, TLCD5, TLE1, TLE2, TLE5, TLE6, TLK2, TLR3, TLR7, TM2D1,
TM6SF1, TM9SF1, TM9SF2, TM9SF4, TMA16, TMED10, TMEM107, TMEM108, TMEM109, TMEM11, TMEM123, TMEM126A, TMEM131, TMEM135, TMEM138, TMEM145, TMEM14A, TMEM14B, TMEM14C, TMEM151B, TMEM165, TMEM167B, TMEM169, TMEM177, TMEM18,
TMEM181, TMEM185B, TMEM201, TMEM221, TMEM232, TMEM240, TMEM260, TMEM266, TMEM35B, TMEM42, TMEM45A, TMEM53, TMEM62, TMEM63A, TMEM63B, TMEM63C, TMEM69, TMEM91, TMEM9B, TMOD2, TMPPE, TMSB15A, TMSB15B, TMSB4X, TMTC2,
TMUB2, TNFRSF10A-DT, TNFRSF10B, TNFRSF14, TNFRSF8, TNFSF9, TNKS, TNRC18, TNRC6B, TNS2, TOB2, TOB2P1, TOM1L2, TOMM20L, TOPORS, TOR1AIP1, TOR1B, TOR4A, TP53BP1, TP53INP1, TP53INP2, TPGS1, TPI1, TPP2, TPRA1,
TPRN, TPTEP1, TRADD, TRAF3IP2, TRAF3IP2-AS1, TRAF5, TRAIP, TRIB1, TRIM24, TRIM28, TRIM58, TRIM6, TRIM61, TRIM7, TRIM8, TRMT5, TRNP1, TRPC3, TRPC4AP, TRPM2, TRPV2, TSEN34, TSG101, TSGA10, TSHR,
TSNAXIP1, TSPAN32, TSPAN6, TSPYL3, TTC19, TTC21A, TTC22, TTC23, TTC23L, TTC31, TTC32, TTC38, TTC4, TTC9, TTLL11, TTLL3, TTLL6, TTLL7, TTLL9, TUBA4B, TUBB2B, TUBB4A, TUBG2, TUBGCP4, TVP23B,
TWF1, TWF2, TXLNB, TXN, TXNDC11, TXNDC12, TXNDC17, TXNIP, TYMSOS, TYW1, TYW1B, TYW3, TYW5, U2SURP, UBAC2, UBAP2L, UBB, UBE2B, UBE2E2, UBE2E3, UBE2G2, UBE2I, UBE2K, UBE2Q2, UBE2S,
UBE2V2, UBE3B, UBL5, UBLCP1, UBN1, UBN2, UBOX5, UBP1, UBQLN1, UBR2, UBR3, UBTD1, UBXN11, UBXN2B, UBXN8, UFC1, UGT8, ULBP1, ULBP2, ULBP3, ULK1, UNC13B, UNC45A, UNC50, UNC93B1,
UNK, UPK3A, UPP1, UQCC3, UQCRFS1, UQCRH, URGCP-MRPS24, USP18, USP27X, USP30, USP43, USP45, USP5, USP9X, UTP3, UTS2B, UVRAG, VAMP3, VAMP4, VASN, VAT1L, VCF2, VCL, VDAC1, VDAC2,
VKORC1, VLDLR, VMA22, VPS13A, VPS13B, VPS26B, VPS37A, VPS45, VPS4A, VPS51, VPS54, VPS9D1, VSIG10, VTI1B, VWA1, VWA2, VWA5B2, VWCE, WASH2P, WASHC2A, WASHC2EP, WBP1, WBP4, WDR11, WDR12,
WDR26, WDR37, WDR70, WDR75, WDR76, WDR83OS, WFDC3, WNT5A, WSCD2, WWC2, XKR5, XKR6, XKR7, XKRX, XRCC1, XYLB, YARS2, YBX1, YIPF2, YIPF6, YJU2, YLPM1, YME1L1, YPEL1, YTHDC2,
YY1AP1, ZBED2, ZBED3, ZBED8, ZBTB18, ZBTB37, ZBTB44, ZBTB6, ZC2HC1A, ZC2HC1C, ZC3H11A, ZC3H12C, ZC3H18, ZC3H7B, ZCCHC14, ZCCHC24, ZCCHC3, ZCCHC7, ZCRB1, ZDBF2, ZDHHC14, ZDHHC21, ZFAND1, ZFAND3, ZFHX2,
ZFHX3, ZFP30, ZFP37, ZFP64, ZFP69, ZFX, ZFYVE28, ZFYVE9, ZGPAT, ZHX1-C8orf76, ZIK1, ZKSCAN3, ZKSCAN7, ZKSCAN8, ZMYM4, ZMYND10, ZMYND11, ZMYND12, ZNF107, ZNF112, ZNF133, ZNF134, ZNF141, ZNF155, ZNF16,
ZNF165, ZNF175, ZNF2, ZNF200, ZNF208, ZNF22, ZNF22-AS1, ZNF222, ZNF223, ZNF224, ZNF227, ZNF229, ZNF230, ZNF233, ZNF234, ZNF252P, ZNF257, ZNF264, ZNF273, ZNF276, ZNF282, ZNF283, ZNF284, ZNF286A, ZNF286B,
ZNF322, ZNF334, ZNF335, ZNF33B, ZNF345, ZNF35, ZNF354B, ZNF354C, ZNF365, ZNF382, ZNF391, ZNF41, ZNF417, ZNF419, ZNF428, ZNF430, ZNF431, ZNF438, ZNF446, ZNF460, ZNF473, ZNF483, ZNF501, ZNF502, ZNF511,
ZNF543, ZNF544, ZNF555, ZNF557, ZNF568, ZNF57, ZNF570, ZNF573, ZNF575, ZNF586, ZNF587, ZNF597, ZNF600, ZNF613, ZNF614, ZNF615, ZNF619, ZNF620, ZNF623, ZNF628, ZNF629, ZNF630, ZNF641, ZNF646, ZNF658,
ZNF660, ZNF664-FAM101A, ZNF664, ZNF672, ZNF688, ZNF696, ZNF700, ZNF702P, ZNF71, ZNF711, ZNF717, ZNF726, ZNF747, ZNF75A, ZNF76, ZNF761, ZNF765, ZNF771, ZNF780B, ZNF784, ZNF787, ZNF792, ZNF813, ZNF815P, ZNF829, ZNF83,
ZNF84, ZNF846, ZNF850, ZNF853, ZNF876P, ZNF883, ZNF93, ZNRF2P1, ZNRF2P2, ZSCAN16, ZSCAN20, ZSCAN21, ZSCAN25, ZSCAN9, ZSWIM2, ZXDA, ZXDB
